Paraplegia
Homo sapiens, Harmonizome dataset DISEASES Curated Gene-Disease Association Evidence Scores 2025

Set type: disease
Association: gene-disease associations by integrating evidence from manual literature curation
Measurement: association by literature curation

Genes (72):
- ATP5MC3 (ATP synthase membrane subunit c locus 3)
- RTN2 (reticulon 2)
- ABHD16A (abhydrolase domain containing 16A, phospholipase)
- DSTYK (dual serine/threonine and tyrosine protein kinase)
- CPT1C (carnitine palmitoyltransferase 1C)
- CYP2U1 (cytochrome P450 family 2 subfamily U member 1)
- TMEM63C (transmembrane protein 63C)
- NT5C2 (5'-nucleotidase, cytosolic II)
- PLP1 (proteolipid protein 1)
- ERLIN2 (ER lipid raft associated 2)
- ERLIN1 (ER lipid raft associated 1)
- ZFYVE26 (zinc finger FYVE-type containing 26)
- ZFYVE27 (zinc finger FYVE-type containing 27)
- NFU1 (NFU1 iron-sulfur cluster scaffold)
- SPTSSA (serine palmitoyltransferase small subunit A)
- FARS2 (phenylalanyl-tRNA synthetase 2, mitochondrial)
- AMPD2 (adenosine monophosphate deaminase 2)
- AP4S1 (adaptor related protein complex 4 subunit sigma 1)
- HPDL (4-hydroxyphenylpyruvate dioxygenase like)
- SELENOI (selenoprotein I)
- MARS1 (methionyl-tRNA synthetase 1)
- SPART (spartin)
- WASHC5 (WASH complex subunit 5)
- PI4KA (phosphatidylinositol 4-kinase alpha)
- SPTAN1 (spectrin alpha, non-erythrocytic 1)
- CAPN1 (calpain 1)
- KIF5A (kinesin family member 5A)
- PNPLA6 (patatin like domain 6, lysophospholipase)
- L1CAM (L1 cell adhesion molecule)
- MAG (myelin associated glycoprotein)
- NIPA1 (NIPA magnesium transporter 1)
- UBAP1 (ubiquitin associated protein 1)
- ATP13A2 (ATPase cation transporting 13A2)
- SLC33A1 (solute carrier family 33 member 1)
- FA2H (fatty acid 2-hydroxylase)
- KIF1A (kinesin family member 1A)
- UCHL1 (ubiquitin C-terminal hydrolase L1)
- BSCL2 (BSCL2 lipid droplet biogenesis associated, seipin)
- DDHD1 (DDHD domain containing 1)
- PCYT2 (phosphate cytidylyltransferase 2, ethanolamine)
- ENTPD1 (ectonucleoside triphosphate diphosphohydrolase 1)
- TECPR2 (tectonin beta-propeller repeat containing 2)
- DDHD2 (DDHD domain containing 2)
- AP5Z1 (adaptor related protein complex 5 subunit zeta 1)
- HACE1 (HECT domain and ankyrin repeat containing E3 ubiquitin protein ligase 1)
- B4GALNT1 (beta-1,4-N-acetyl-galactosaminyltransferase 1)
- KLC2 (kinesin light chain 2)
- HSPD1 (heat shock protein family D (Hsp60) member 1)
- SPAST (spastin)
- RNF170 (ring finger protein 170)
- KIDINS220 (kinase D interacting substrate 220)
- GJC2 (gap junction protein gamma 2)
- C19orf12 (chromosome 19 open reading frame 12)
- AP4B1 (adaptor related protein complex 4 subunit beta 1)
- IBA57 (iron-sulfur cluster assembly factor IBA57)
- VPS37A (VPS37A subunit of ESCRT-I)
- AP4M1 (adaptor related protein complex 4 subunit mu 1)
- CYP7B1 (cytochrome P450 family 7 subfamily B member 1)
- ARL6IP1 (ARL6 interacting reticulophagy regulator 1)
- REEP2 (receptor accessory protein 2)
- REEP1 (receptor accessory protein 1)
- AP4E1 (adaptor related protein complex 4 subunit epsilon 1)
- ATL1 (atlastin GTPase 1)
- AMFR (autocrine motility factor receptor)
- KPNA3 (karyopherin subunit alpha 3)
- GBA2 (glucosylceramidase beta 2)
- FICD (FIC domain protein adenylyltransferase)
- ALDH18A1 (aldehyde dehydrogenase 18 family member A1)
- SPG11 (SPG11 vesicle trafficking associated, spatacsin)
- TFG (trafficking from ER to golgi regulator)
- SPG7 (SPG7 matrix AAA peptidase subunit, paraplegin)
- SPG21 (SPG21 abhydrolase domain containing, maspardin)
